TGF Beta Signaling Pathway(Mus musculus)
Mus musculus (genes given as human orthologs), Harmonizome dataset WikiPathways Pathways 2014

Link: http://www.wikipathways.org/instance/WP113_r69818
Set type: pathway

Genes (52):
- SERPINE1 (serpin family E member 1)
- JUN (Jun proto-oncogene, AP-1 transcription factor subunit)
- RUNX2 (RUNX family transcription factor 2)
- MAPK3 (mitogen-activated protein kinase 3)
- LTBP1 (latent transforming growth factor beta binding protein 1)
- ENG (endoglin)
- TNF (tumor necrosis factor)
- ZFYVE9 (zinc finger FYVE-type containing 9)
- FOXH1 (forkhead box H1)
- CTNNB1 (catenin beta 1)
- JAK1 (Janus kinase 1)
- TGFBR3 (transforming growth factor beta receptor 3)
- SMAD5 (SMAD family member 5)
- FKBP1A (FKBP prolyl isomerase 1A)
- FOS (Fos proto-oncogene, AP-1 transcription factor subunit)
- SMAD9 (SMAD family member 9)
- TGFB1 (transforming growth factor beta 1)
- STAT1 (signal transducer and activator of transcription 1)
- SMAD7 (SMAD family member 7)
- CREBBP (CREB binding lysine acetyltransferase)
- LIF (LIF interleukin 6 family cytokine)
- SKI (SKI proto-oncogene)
- ZEB2 (zinc finger E-box binding homeobox 2)
- HRAS (HRas proto-oncogene, GTPase)
- WNT1 (Wnt family member 1)
- STAT3 (signal transducer and activator of transcription 3)
- TGIF1 (TGFB induced factor homeobox 1)
- IFNG (interferon gamma)
- SMAD2 (SMAD family member 2)
- TGFBR2 (transforming growth factor beta receptor 2)
- ITGB6 (integrin subunit beta 6)
- TFE3 (transcription factor binding to IGHM enhancer 3)
- THBS1 (thrombospondin 1)
- BAMBI (BMP and activin membrane bound inhibitor)
- SMAD6 (SMAD family member 6)
- NFKB1 (nuclear factor kappa B subunit 1)
- EP300 (EP300 lysine acetyltransferase)
- SMAD3 (SMAD family member 3)
- INHBA (inhibin subunit beta A)
- ZNF423 (zinc finger protein 423)
- SMAD1 (SMAD family member 1)
- EGF (epidermal growth factor)
- NOG (noggin)
- TGFBR1 (transforming growth factor beta receptor 1)
- SMAD4 (SMAD family member 4)
- LEF1 (lymphoid enhancer binding factor 1)
- MAPK9 (mitogen-activated protein kinase 9)
- RUNX3 (RUNX family transcription factor 3)
- BMP4 (bone morphogenetic protein 4)
- FST (follistatin)
- SKIL (SKI like proto-oncogene)
- SPP1 (secreted phosphoprotein 1)
